Disease: ectodermal dysplasia 4
Species: Mus musculus
Database: Alliance of Genome Resources disease annotations
Description: A pure hair and nail ectodermal dysplasia that has material basis in homozygous or compound heterozygous mutation in the KRT85 gene on chromosome 12q13.13.
Identifier: DOID:0111658
Synonyms: ECTD4; ectodermal dysplasia 4, hair/nail type; KRT85-RELATED CONDITION
Parent terms: is a autosomal recessive disease; is a pure hair and nail ectodermal dysplasia
Evidence codes: IEA electronic annotation

Associated genes (1):
- Krt85 (keratin 85): implicated via orthology, IEA based on KRT85 (Hsa)
